GOBP_NEURAL_CREST_CELL_DIFFERENTIATION
Homo sapiens, MSigDB 2026.2.Hs, GO biological process

neural crest cell differentiation

Exact source: GO:0014033

Members (54):
- FGF12 (fibroblast growth factor 12)
- CDC42 (cell division cycle 42)
- RADIL (Rap associating with DIL domain)
- CUL1 (cullin 1)
- OTUD5 (OTU deubiquitinase 5)
- SEMA3F (semaphorin 3F)
- CORO1C (coronin 1C)
- PHACTR4 (phosphatase and actin regulator 4)
- RBX1 (ring-box 1)
- MEF2C (myocyte enhancer factor 2C)
- NRTN (neurturin)
- KBTBD8 (kelch repeat and BTB domain containing 8)
- FRZB (frizzled related protein)
- HAND2 (heart and neural crest derivatives expressed 2)
- NRP1 (neuropilin 1)
- PEF1 (penta-EF-hand domain containing 1)
- HTR2B (5-hydroxytryptamine receptor 2B)
- PDCD6 (programmed cell death 6)
- TCOF1 (treacle ribosome biogenesis factor 1)
- GSC (goosecoid homeobox)
- TBX1 (T-box transcription factor 1)
- JAG1 (jagged canonical Notch ligand 1)
- CDH2 (cadherin 2)
- SIX1 (SIX homeobox 1)
- PITX2 (paired like homeodomain 2)
- CYP26C1 (cytochrome P450 family 26 subfamily C member 1)
- SEMA3D (semaphorin 3D)
- SEMA3C (semaphorin 3C)
- EDNRA (endothelin receptor type A)
- GFAP (glial fibrillary acidic protein)
- BMP7 (bone morphogenetic protein 7)
- SOX8 (SRY-box transcription factor 8)
- SEMA3A (semaphorin 3A)
- SNAI2 (snail family transcriptional repressor 2)
- NRP2 (neuropilin 2)
- EDN1 (endothelin 1)
- WNT8A (Wnt family member 8A)
- PHOX2B (paired like homeobox 2B)
- SHH (sonic hedgehog signaling molecule)
- NOLC1 (nucleolar and coiled-body phosphoprotein 1)
- KLHL12 (kelch like family member 12)
- ERBB4 (erb-b2 receptor tyrosine kinase 4)
- GDNF (glial cell derived neurotrophic factor)
- BMP4 (bone morphogenetic protein 4)
- FBXL17 (F-box and leucine rich repeat protein 17)
- NRG1 (neuregulin 1)
- TAPT1 (transmembrane anterior posterior transformation 1)
- LRP6 (LDL receptor related protein 6)
- ARB2A (ARB2 cotranscriptional regulator A)
- SKP1 (S-phase kinase associated protein 1)
- FN1 (fibronectin 1)
- FOLR1 (folate receptor alpha)
- SOX9 (SRY-box transcription factor 9)
- SOX10 (SRY-box transcription factor 10)
